Rhodococcus rhodochrous: curated Gene Ontology annotations
Source: UniProt-GOA
Evidence codes: IDA direct assay; IPI physical interaction; ISS sequence or structural similarity; NAS non-traceable author statement

cholesterol catabolic process (biological process, GO:0006707)
- kshB (3-ketosteroid-9-alpha-monooxygenase, ferredoxin reductase component): involved in, NAS PMID:19561185
- kshA (3-ketosteroid-9-alpha-monooxygenase, oxygenase component): involved in, NAS PMID:25049233

2 iron, 2 sulfur cluster binding (molecular function, GO:0051537)
- kshA: enables, IDA PMID:25049233; enables, IDA PMID:19561185

3-ketosteroid 9-alpha-monooxygenase activity (molecular function, GO:0036200)
- kshB: enables, IDA PMID:19561185
- kshA: enables, NAS PMID:21642460; enables, IDA PMID:25049233; enables, IDA PMID:19561185

FAD binding (molecular function, GO:0071949)
- kshB: enables, IDA PMID:19561185

iron ion binding (molecular function, GO:0005506)
- kshA: enables, IDA PMID:25049233; enables, IDA PMID:19561185; enables, ISS

protein binding (molecular function, GO:0005515)
- P29379 (Low-molecular weight cobalt-containing nitrile hydratase subunit beta): enables, IPI with UniProtKB:P29378 PMID:18809911
- P29378 (Low-molecular weight cobalt-containing nitrile hydratase subunit alpha): enables, IPI with UniProtKB:P29379 PMID:18809911; enables, IPI with UniProtKB:P96453 PMID:18809911
- nhlE (Nitrile hydratase beta subunit-like N-terminal domain-containing protein): enables, IPI with UniProtKB:P29378 PMID:18809911
